# ALLYL ISOTHIOCYANATE

Organism: Homo sapiens
Source: Probes & Drugs

Targets (4):
- CYP3A4 (cytochrome P450 family 3 subfamily A member 4): biochemical pActivity 4.4
- MIF (macrophage migration inhibitory factor): covalent; biochemical pActivity 6.6; cellular pActivity 6.6
- TRPA1 (transient receptor potential cation channel subfamily A member 1): activator; biochemical pActivity 4.2; cellular pActivity 5.4
- TSHR (thyroid stimulating hormone receptor): biochemical pActivity 4.4
